Organism: Mus musculus
Source: Gene Ontology annotations
Aspect: biological process
Evidence codes: IDA direct assay; IEP expression pattern; ISO sequence orthology; ISS sequence or structural similarity

Genes annotated directly (26):
- Mir223 (microRNA 223): acts upstream of or within, IEP PMID:19147652
- Mir327 (microRNA 327): acts upstream of or within, IEP PMID:19147652
- Mir142 (microRNA 142): acts upstream of or within, IEP PMID:19147652
- Pten (phosphatase and tensin homolog): acts upstream of or within, IDA PMID:24875179
- Mir146 (microRNA 146): acts upstream of or within, IEP PMID:19147652
- Mir199a-1 (microRNA 199a-1): acts upstream of or within, IEP PMID:19147652
- Mir106a (microRNA 106a): acts upstream of or within, IEP PMID:19147652
- Mir207 (microRNA 207): acts upstream of or within, IEP PMID:19147652
- Mir221 (microRNA 221): acts upstream of or within, IEP PMID:19147652
- Mir21a (microRNA 21a): acts upstream of or within, IEP PMID:19147652
- Cpeb4 (cytoplasmic polyadenylation element binding protein 4): involved in, ISS; ISO
- Tsc1 (TSC complex subunit 1): involved in, ISS (occurs in hippocampal neuron; occurs in cerebral cortex neuron); ISO
- Mir199b (microRNA 199b): acts upstream of or within, IEP PMID:19147652
- Pick1 (protein interacting with C kinase 1): involved in, ISS; ISO
- Mir204 (microRNA 204): acts upstream of or within, IEP PMID:19147652
- Mir20b (microRNA 20b): acts upstream of or within, IEP PMID:19147652
- Mir150 (microRNA 150): acts upstream of or within, IEP PMID:19147652
- Mir491 (microRNA 491): acts upstream of or within, IEP PMID:19147652
- Akt1 (Akt serine/threonine kinase 1): acts upstream of or within, IDA PMID:24875179
- Mir222 (microRNA 222): acts upstream of or within, IEP PMID:19147652
- Mir31 (microRNA 31): acts upstream of or within, IEP PMID:19147652
- Mir17 (microRNA 17): acts upstream of or within, IEP PMID:19147652
- Mir379 (microRNA 379): acts upstream of or within, IEP PMID:19147652
- Mir499 (microRNA 499): acts upstream of or within, IEP PMID:19147652
- Mir15b (microRNA 15b): acts upstream of or within, IEP PMID:19147652
- Mir199a-2 (microRNA 199a-2): acts upstream of or within, IEP PMID:19147652

Further genes annotated to more specific terms (146):
Acaa2, Acvr2a, Adam8, Ado, Adrb2, Ak4, Angpt4, Aqp1, Aqp3, Atf2, Atf4, B3gat1, Bad, Bbc3, Bcl2, Becn1, Bnip3, Bnip3l, Ca3, Casr, Cbl, Cbs, Ccna2, Ccnb1, Ccnd1,
Cflar, Cited2, Clca1, Coxfa4l2, Cpeb1, Cpeb2, Cr1l, Cybb, Cysltr1, Ddr2, Dnm1l, Dnmt3a, Dram1, E2f1, Edn1, Eef2k, Egln1, Egln2, Egln3, Eif4ebp1, Endog, Epas1, Ero1a, Fabp1, Fam162a,
Fmn2, Fndc1, Fos, Gata6, Gnb1, Gngt1, Hif1a, Hif3a, Higd1a, Hilpda, Hp1bp3, Hsp90aa1, Hyou1, Inhba, Ireb2, Jun, Jund, Kcnd2, Kcnk3, Kdm6a, Lcn2, Lmna, Map3k7, Mapk8, Mdm2,
Mdm4, Mgarp, Mir214, Mir668, Mlst8, Mstn, Mt3, Mtor, Myc, Ndnf, Ndp, Ndrg1, Nfe2l2, Ngb, Nkx3-1, Nol3, Nono, Nop53, Notch1, Npepps, Oprd1, P4hb, Pck1, Pdcd10, Pdk1,
Pdk3, Pgk1, Pin1, Pin1rt1, Pink1, Ppard, Pparg, Prkaa1, Prkce, Ptgis, Ptgs2, Ptpn1, Rgcc, Rora, Rptor, Rtn4, S100b, Scn2a, Sdhd, Sfrp1, Sirt1, Sirt2, Sirt4, Slc1a2, Slc29a1,
Slc2a4, Slc8a3, Slc9a1, Stc1, Stc2, Stub1, Suv39h1, Suv39h2, Tbl2, Tert, Tgfb1, Tigar, Trem2, Trp53, Twist1, Ubqln1, Ucn3, Vasn, Vegfa, Vldlr, Zfp36l1

GO term: cellular response to decreased oxygen levels
Any process that results in a change in state or activity of a cell (in terms of movement, secretion, enzyme production, gene expression, etc.) as a result of a stimulus reflecting a decline in the level of oxygen.
Identifier: GO:0036294
Synonyms: cellular response to lowered oxygen levels
Parent terms: is a response to decreased oxygen levels; is a cellular response to oxygen levels
Child terms with annotated genes: cellular response to anoxia (2); cellular response to hypoxia (143); cellular response to oxygen-glucose deprivation (5)
